Organism: Canis lupus familiaris
Source: Gene Ontology annotations
Aspect: cellular component
Evidence codes: IEA electronic annotation

Genes annotated directly (1):
- DDX1 (DEAD-box helicase 1): located in, IEA

GO term: cleavage body
A nuclear body that contains proteins involved in pre-mRNA 3'-end cleavage and polyadenylation, such as DDX1, CSTF2 and CPSFs, as well as the transcription factors TFIIE and TFIIF. Cleavage bodies are localized adjacent to Cajal bodies and are involved in mRNA3'-end processing.
Identifier: GO:0071920
Parent terms: is a nuclear body
